Organism: Drosophila melanogaster
Source: Alliance of Genome Resources disease annotations
Evidence codes: IEA electronic annotation

Associated genes (1):
- Lztr1 (Leucine zipper like transcription regulator 1): implicated via orthology, IEA based on LZTR1 (Hsa), Lztr1 (Mmu)

Disease: Noonan syndrome 10
A Noonan syndrome that has material basis in heterozygous mutation in the LZTR1 gene on chromosome 22q11.
Identifier: DOID:0060588
Synonyms: AUTOSOMAL RECESSIVE NOONAN-LIKE SYNDROME DUE TO COMPOUND HETEROZYGOUS VARIANTS IN LZTR1; NS10
Parent terms: is a autosomal dominant disease; is a Noonan syndrome
